Transcription factor: ZNF222 (zinc finger protein 222)
Species: Homo sapiens
Database: ChEA3 tissue library, lymphatic
Content: genes co-expressed with the factor in samples of this tissue

Co-expressed genes (300):
QNG1, ALKBH3, MAT2B, MISO1, NHEJ1, NRBP1, TOR1AIP1, PIP4K2C, TDRKH, TRNAU1AP, ARNT, SELENOS, TRMT61B, ZNF622, IFT46, PSME1, RP1-130H16.18, SLC25A12, CALCOCO2, RP3-393P12.1, MON1A, ZNF446, CIDECP1, ZNF212, INTS9,
OPTN, PSME3, MBIP, RTF2, USP39, NSL1, DERL1, TYROBP, LRRC23, PRMT2, MPHOSPH6, TRIP4, PMF1-BGLAP, ZNF223, BST2, IL15RA, ATP5MF-PTCD1, UBE2F, GLMN, HDAC8, SUPT20H, YWHAB, THYN1, PEX12, PRIMPOL,
CDK5RAP1, MUTYH, ZNF34, TMCO6, TBC1D22B, LRRC24, ACTR5, ABHD4, ETFDH, RNF25, SLC10A7, SLC4A1AP, EIF1, DERL2, JMJD6, ZNF530, TRAF3IP2, BCCIP, AZIN2, TMEM39B, C1orf50, WASHC3, MIER1, ARPC4-TTLL3, CUTC,
UBLCP1, PYROXD2, EIF2B3, TRAPPC13, YJU2, NCAPH2, NOAZFP, NAE1, PDRG1, MUL1, SCAMP3, APOBEC3H, ECD, FAM169A, DALRD3, TRIM21, TMBIM6, ZHX1-C8orf76, RP5-874C20.8, MTMR8, ZNF35, BECN1, ZNF654, LRRC37A13P, SMYD3,
METTL4, ZNF45, RP11-43D4.2, NARF, ZNF143, RP11-762I7.5, ATP6AP2, DYM, AC096949.1, BIVM-ERCC5, SPMIP6, USP47, RP11-578F21.6, ALG8, TIMM10B, PRUNE1, RHOA, NAALADL1, DNAJA2, GOSR2, PCIF1, MTND1P11, ZSCAN26, TFPT, NAA80,
SNAP29, WDCP, NSMCE2, AP000866.1, BMAL1, MAP1LC3C, RGS11, SCFD2, TANK, TRIM34, NUP88, RP11-730G20.2, RBM34, ACOXL, TRAV16, DOLPP1, LYG1, MRPS10, TMEM59, ING4, VAMP8, ATG4A, MARS1, TEX264, RP11-497J7.2,
EFHB, RPS16, PRDX3P1, SDF2L1, PEX3, XPNPEP2, INMT-MINDY4, RNF167, S100A6, AMPD1, KLHL28, TOE1, PSEN2, UMPS, SNX4, ZFP37, CIRSR, ARHGAP9, MCF2, TH, ANKZF1, SF3A3P2, HSP90AB4P, ZSCAN20, EPO,
TDP1, CFL1P4, RP11-146E13.5, ZNF764, CHURC1-FNTB, DEFB124, SPIN2A, PCYT1B, CRYZ, ATOX1, RP11-411B6.6, AC107982.4, PABPN1L, INTS4, RASGEF1C, UQCRC1, MEI1, PSME2P2, IPPK, ARFIP1, UNC45B, GJB7, ASIP, DDX47, SNIP1,
UBR2, MLH1, COX7A2, RP11-296A16.1, IGHV5-51, STK26, MYNN, FRMPD4, HSPA4, MYL2, MRPS22, CRACR2A, VBP1, ACAP1, EIPR1, SLN, RNFT1, RP11-449H3.3, TTC31, PFN4, ZNF833P, RP3-522J7.5, AQP11, IGLV8-61, ARMC7,
ESS2, PGC, RIOX2, FUBP1, GFAP, MRPL53P1, HYLS1, PBDC1, CLP1, KCTD10, BIN2P1, DRC10, HYAL3, GET3, CBLB, UPRT, HTRA2, IRAK2, ZNF852, NME6, OXNAD1, GLYATL2, LA16C-431H6.6, MTND4P14, SAAL1,
TRAIP, P2RX4, RP11-196I18.3, MTM1, CACNB1, ACTBP1, LGALS12, SUGP1, TOMM20P2, CDKN3, TRAPPC1, RP3-499B10.3, PCGF1, TRAFD1, AUP1, SORCS1, DHX40, SNX17, TOR2A, RPL23AP46, CDKN2AIP, PMS2P5, FGF16, CETN3, FBXO8,
PLCD1, BOLA3, GFI1B, ZNF30, GAB3, C7orf25, TRGV7, LLFOS-48D6.2, E2F6, ACTG1P12, EYA3, RP11-90O23.1, ACTR3, AC005154.8, PUSL1, SWT1, SAP130, EXOC2, INTS10, OTUD5, NEMP2, GAPDHP64, TXK, CCDC167, PRPF4
